# proteasomal

Organism: Homo sapiens
Source: Harmonizome dataset Phosphosite Textmining Biological Term Annotations
Set type: biological term
Association: protein-biological term associations by occurrence of biological term in abstracts of publications describing phosphosite on protein
Measurement: association by text-mining

Genes (167):
AKT1, ANXA2, ARRB1, ATF2, ATP1A1, BBC3, BCL2, BCL2L11, BRCA1, CAMK2B, CAMK2D, CAMK2G, CBL, CBLB, CCDC6, CCND1, CCND2, CCND3, CCNE1, CDH13, CDK2, CDK5R1, CDKN1A, CDKN1B, CDKN2A,
CDT1, CEBPA, CETN2, CHUK, CLOCK, CREB1, CREM, CRY2, CRYAB, CTBP1, CTNNB1, CUL3, CYP3A4, DAG1, DEPTOR, DLGAP1, DTL, DUSP5, DUSP6, EGFR, EGLN2, EIF2S1, ELAVL1, ESR1, FBXW7,
FER, FOSB, FOXC1, FOXO1, FOXO3, GJA1, GJA8, GSK3A, GSK3B, GTF2I, GTF2IRD1, HNRNPL, HSP90AA1, HSP90AB1, IKBKB, ILF3, JAK2, JUN, KEAP1, KRT18, KRT8, LCP2, LPCAT1, LYL1, MAFA,
MAFB, MAP2K1, MAP2K2, MAP3K5, MAPK1, MAPK14, MAPK3, MAPK8, MAPK9, MCL1, MCM3, MDM2, MFN2, MYC, NCOA3, NCOR1, NCOR2, NCSTN, NEDD9, NFATC2, NFE2L2, NFIL3, NFKB1, NFKB2, NFKBIA,
NKX3-1, NOS3, NR0B2, NR1D1, OPRK1, PDPK1, PIK3R2, PINX1, PML, PNCK, POLL, POLR2A, PPARA, PPARG, PPP1R3C, PRKAA1, PRKD1, PRKN, PSMC5, PTEN, PTPN11, PTTG1, PXN, RACK1, RARA,
RB1, RBBP8, RBCK1, RBX1, RELA, RELB, RHOA, RHOT1, RNF7, RPL13A, RUNX3, RXRA, SAMHD1, SGK1, SIAH2, SNAI1, SNCAIP, SP1, SPRED2, SPRY2, SRC, STAT1, STAT3, STAT5A, STAT5B,
SYK, TAL1, TARDBP, TBX21, TERT, TGFBR2, TK1, TNFAIP3, TP53, TP63, UBXN1, UHRF1, USP37, WWTR1, XIAP, YAP1, ZFP36L1
